# Hypercalciuria

Organism: Mus musculus
Source: Rat Genome Database disease ontology annotations
Evidence codes: IMP mutant phenotype; ISO sequence orthology

Excretion of abnormally high level of CALCIUM in the URINE, greater than 4 mg/kg/day.

Genes annotated directly (18):
- Afg3l2 (AFG3-like AAA ATPase 2): ISO from ClinVar PMID:20725928
- Alpl (alkaline phosphatase, liver/bone/kidney): ISO from ClinVar PMID:25741868
- Casr (calcium-sensing receptor): ISO PMID:20602573; ISO PMID:22137721 | susceptibility, ISO PMID:12239240
- Clcn5 (chloride channel, voltage-sensitive 5): ISO from ClinVar PMID:22876375
- Cldn16 (claudin 16): ISO from ClinVar PMID:10878661
- Cyp24a1 (cytochrome P450, family 24, subfamily a, polypeptide 1): ISO from CTD PMID:22337913
- Gatm (glycine amidinotransferase (L-arginine:glycine amidinotransferase)): ISO from ClinVar PMID:25741868
- Ocrl (OCRL, inositol polyphosphate-5-phosphatase): ISO from ClinVar PMID:25741868
- Pomc (pro-opiomelanocortin-alpha): ISO from CTD PMID:1324751
- Pth (parathyroid hormone): ISO from CTD PMID:17164314
- Slc20a2 (solute carrier family 20, member 2): ISO from ClinVar PMID:23334463
- Slc34a1 (solute carrier family 34 (sodium phosphate), member 1): IMP PMID:21784483; ISO from ClinVar PMID:17576681; ISO from CTD PMID:9560283
- Slc34a3 (solute carrier family 34 (sodium phosphate), member 3): ISO from ClinVar PMID:16199547
- Slc4a1 (solute carrier family 4 (anion exchanger), member 1): ISO from ClinVar PMID:25741868
- Tmem208 (transmembrane protein 208): ISO from ClinVar PMID:25741868
- Trpv5 (transient receptor potential cation channel, subfamily V, member 5): ISO from ClinVar
- Vdr (vitamin D (1,25-dihydroxyvitamin D3) receptor): ISO PMID:19929616
- Xdh (xanthine dehydrogenase): ISO from ClinVar PMID:25741868

Shown not to apply (1):
- Casr : no association, ISO PMID:19887834

Further genes annotated to more specific terms (2):
- Adcy10 (adenylate cyclase 10)
- Kl (klotho)

Identifier: DOID:9001738
Parent terms: is a calcium metabolism disease; is a Urological Manifestations
Child terms with annotated genes: hereditary hypophosphatemic rickets with hypercalciuria (3); autosomal dominant hypocalcemia 1 (1); low molecular weight proteinuria with hypercalciuric nephrocalcinosis (1); Hypercalciuria, Childhood Idiopathic (1); Hypercalciuria, Absorptive, 2 (1)
